# hypoparathyroidism-retardation-dysmorphism syndrome

Organism: Caenorhabditis elegans
Source: Alliance of Genome Resources disease annotations
Evidence codes: IEA electronic annotation

A syndrome characterized by permanent parathyroid hormone (PTH) deficiency, hypocalcemia, hyperphosphatemia, facial anomalies, and psychomotor retardation that has material basis in homozygous or compound heterozygous mutation in the TBCE gene on chromosome 1q42.3.

Associated genes (2):
- elt-1 (GATA-type domain-containing protein;Transcription factor elt-1): implicated via orthology, IEA based on gata3 (Dre)
- tbce-1 (Tubulin-specific chaperone E): implicated via orthology, IEA based on TBCE (Hsa), Tbce (Dme)

Identifier: DOID:0060348
Synonyms: congenital hypoparathyroidism associated with dysmorphism, growth retardation, and developmental delay; HRDS; HRD syndrome; Hypoparathyroidism with short stature, mental retardation, and seizures; Sanjad-Sakati syndrome
Parent terms: is a autosomal recessive disease; is a intellectual disability; is a hypoparathyroidism; is a visual epilepsy; is a syndrome; is a osteochondrodysplasia; is a Growth Disorders; is a Multiple Abnormalities
